myenteric ganglion VIP neuron, peripheral nervous system
Homo sapiens, Human Reference Atlas ASCT+B tables

Located in: Myenteric ganglion of small intestine
Organ: peripheral nervous system
References: Chen (2023) https://doi.org/10.1016/j.jcmgh.2023.06.010; https://doi.org/10.1016/j.jcmgh.2023.06.010

Protein markers (1):
- VIP (vasoactive intestinal peptide)
